Organism: Homo sapiens
Source: miEAA, GO Annotations indirect mature

microRNAs (591):
hsa-let-7a-5p hsa-miR-1-3p hsa-miR-101-3p hsa-miR-103a-3p hsa-miR-106b-5p hsa-miR-10a-5p hsa-miR-1182 hsa-miR-1200 hsa-miR-1224-3p hsa-miR-1226-5p hsa-miR-1228-3p hsa-miR-1236-3p hsa-miR-124-3p hsa-miR-1245a hsa-miR-1245b-5p hsa-miR-1249-5p hsa-miR-1250-3p hsa-miR-125a-3p hsa-miR-125a-5p hsa-miR-125b-2-3p hsa-miR-125b-5p hsa-miR-126-5p hsa-miR-1260a hsa-miR-1260b hsa-miR-1264
hsa-miR-1266-5p hsa-miR-1273h-5p hsa-miR-1279 hsa-miR-128-3p hsa-miR-1281 hsa-miR-129-5p hsa-miR-1292-3p hsa-miR-1292-5p hsa-miR-1294 hsa-miR-1297 hsa-miR-1298-5p hsa-miR-1301-3p hsa-miR-1304-5p hsa-miR-1305 hsa-miR-130a-5p hsa-miR-130b-3p hsa-miR-1321 hsa-miR-133b hsa-miR-141-5p hsa-miR-142-3p hsa-miR-142-5p hsa-miR-143-5p hsa-miR-144-3p hsa-miR-146b-3p hsa-miR-148a-3p
hsa-miR-148b-3p hsa-miR-149-3p hsa-miR-150-5p hsa-miR-151a-5p hsa-miR-151b hsa-miR-153-5p hsa-miR-154-5p hsa-miR-155-5p hsa-miR-15a-5p hsa-miR-15b-5p hsa-miR-16-5p hsa-miR-17-5p hsa-miR-181a-2-3p hsa-miR-181a-5p hsa-miR-181b-5p hsa-miR-181c-5p hsa-miR-181d-5p hsa-miR-182-5p hsa-miR-1827 hsa-miR-186-3p hsa-miR-188-3p hsa-miR-188-5p hsa-miR-1910-3p hsa-miR-1914-3p hsa-miR-1915-3p
hsa-miR-192-3p hsa-miR-192-5p hsa-miR-194-3p hsa-miR-195-5p hsa-miR-197-3p hsa-miR-1976 hsa-miR-19a-3p hsa-miR-19b-3p hsa-miR-200c-3p hsa-miR-202-3p hsa-miR-204-3p hsa-miR-204-5p hsa-miR-205-3p hsa-miR-205-5p hsa-miR-2053 hsa-miR-20a-3p hsa-miR-20a-5p hsa-miR-20b-5p hsa-miR-21-5p hsa-miR-211-3p hsa-miR-211-5p hsa-miR-212-5p hsa-miR-214-3p hsa-miR-214-5p hsa-miR-215-5p
hsa-miR-216a-3p hsa-miR-218-5p hsa-miR-22-3p hsa-miR-221-3p hsa-miR-222-3p hsa-miR-223-5p hsa-miR-2276-5p hsa-miR-2355-5p hsa-miR-23a-3p hsa-miR-23b-3p hsa-miR-23c hsa-miR-24-3p hsa-miR-2467-3p hsa-miR-25-3p hsa-miR-2682-3p hsa-miR-26a-5p hsa-miR-26b-5p hsa-miR-27a-3p hsa-miR-27b-3p hsa-miR-29b-2-5p hsa-miR-302f hsa-miR-3064-3p hsa-miR-3065-5p hsa-miR-30b-3p hsa-miR-30c-1-3p
hsa-miR-30c-2-3p hsa-miR-31-5p hsa-miR-3121-3p hsa-miR-3122 hsa-miR-3130-3p hsa-miR-3136-3p hsa-miR-3136-5p hsa-miR-3140-5p hsa-miR-3142 hsa-miR-3152-3p hsa-miR-3154 hsa-miR-3155a hsa-miR-3155b hsa-miR-3156-3p hsa-miR-3163 hsa-miR-3165 hsa-miR-3170 hsa-miR-3173-5p hsa-miR-3179 hsa-miR-3183 hsa-miR-3184-3p hsa-miR-3184-5p hsa-miR-3189-5p hsa-miR-32-3p hsa-miR-32-5p
hsa-miR-320a-3p hsa-miR-320e hsa-miR-324-3p hsa-miR-324-5p hsa-miR-326 hsa-miR-328-3p hsa-miR-329-3p hsa-miR-331-3p hsa-miR-335-3p hsa-miR-335-5p hsa-miR-338-3p hsa-miR-33a-3p hsa-miR-340-5p hsa-miR-342-3p hsa-miR-342-5p hsa-miR-3529-3p hsa-miR-3612 hsa-miR-3613-3p hsa-miR-3616-5p hsa-miR-362-3p hsa-miR-362-5p hsa-miR-3650 hsa-miR-3664-3p hsa-miR-3665 hsa-miR-3667-3p
hsa-miR-3671 hsa-miR-3678-3p hsa-miR-3681-3p hsa-miR-3681-5p hsa-miR-3685 hsa-miR-3688-5p hsa-miR-3689a-3p hsa-miR-3689b-3p hsa-miR-3689c hsa-miR-3691-5p hsa-miR-371a-5p hsa-miR-371b-5p hsa-miR-372-5p hsa-miR-373-5p hsa-miR-375-3p hsa-miR-377-5p hsa-miR-378a-3p hsa-miR-378a-5p hsa-miR-378g hsa-miR-383-3p hsa-miR-383-5p hsa-miR-384 hsa-miR-3913-5p hsa-miR-3914 hsa-miR-3915
hsa-miR-3919 hsa-miR-3927-3p hsa-miR-3927-5p hsa-miR-3928-3p hsa-miR-3929 hsa-miR-3934-5p hsa-miR-3941 hsa-miR-3942-3p hsa-miR-3974 hsa-miR-3978 hsa-miR-410-3p hsa-miR-412-3p hsa-miR-423-5p hsa-miR-424-5p hsa-miR-425-5p hsa-miR-4252 hsa-miR-4257 hsa-miR-4260 hsa-miR-4263 hsa-miR-4270 hsa-miR-4276 hsa-miR-4279 hsa-miR-4282 hsa-miR-4284 hsa-miR-4287
hsa-miR-4292 hsa-miR-4294 hsa-miR-4301 hsa-miR-4310 hsa-miR-4316 hsa-miR-4330 hsa-miR-4424 hsa-miR-4432 hsa-miR-4437 hsa-miR-4438 hsa-miR-4439 hsa-miR-4441 hsa-miR-4455 hsa-miR-4457 hsa-miR-4464 hsa-miR-4465 hsa-miR-4468 hsa-miR-4469 hsa-miR-4471 hsa-miR-4478 hsa-miR-4485-5p hsa-miR-4486 hsa-miR-4496 hsa-miR-449c-3p hsa-miR-4503
hsa-miR-450a-1-3p hsa-miR-450a-2-3p hsa-miR-4510 hsa-miR-4518 hsa-miR-4524a-5p hsa-miR-4524b-5p hsa-miR-4528 hsa-miR-4537 hsa-miR-455-3p hsa-miR-4633-3p hsa-miR-4635 hsa-miR-4643 hsa-miR-4646-5p hsa-miR-4649-3p hsa-miR-4649-5p hsa-miR-4650-3p hsa-miR-4651 hsa-miR-466 hsa-miR-4664-5p hsa-miR-4672 hsa-miR-4674 hsa-miR-4682 hsa-miR-4685-3p hsa-miR-4695-5p hsa-miR-4701-5p
hsa-miR-4713-5p hsa-miR-4715-3p hsa-miR-4716-3p hsa-miR-4716-5p hsa-miR-4722-3p hsa-miR-4722-5p hsa-miR-4723-3p hsa-miR-4723-5p hsa-miR-4726-3p hsa-miR-4728-5p hsa-miR-4736 hsa-miR-4738-3p hsa-miR-4739 hsa-miR-4743-5p hsa-miR-4748 hsa-miR-4751 hsa-miR-4755-3p hsa-miR-4756-3p hsa-miR-4756-5p hsa-miR-4757-5p hsa-miR-4758-3p hsa-miR-4760-3p hsa-miR-4768-3p hsa-miR-4768-5p hsa-miR-4772-5p
hsa-miR-4779 hsa-miR-4780 hsa-miR-4781-3p hsa-miR-4789-3p hsa-miR-4789-5p hsa-miR-4793-3p hsa-miR-4793-5p hsa-miR-4795-5p hsa-miR-4797-5p hsa-miR-4803 hsa-miR-484 hsa-miR-485-5p hsa-miR-490-3p hsa-miR-497-5p hsa-miR-498-5p hsa-miR-499a-5p hsa-miR-5000-5p hsa-miR-5007-3p hsa-miR-5008-5p hsa-miR-500a-5p hsa-miR-500b-3p hsa-miR-501-5p hsa-miR-5011-5p hsa-miR-503-5p hsa-miR-506-3p
hsa-miR-508-5p hsa-miR-5089-5p hsa-miR-513a-5p hsa-miR-513b-5p hsa-miR-517c-3p hsa-miR-5194 hsa-miR-5196-3p hsa-miR-519a-3p hsa-miR-519b-3p hsa-miR-519d-3p hsa-miR-520a-5p hsa-miR-525-5p hsa-miR-532-3p hsa-miR-541-3p hsa-miR-544a hsa-miR-545-5p hsa-miR-548a-3p hsa-miR-548a-5p hsa-miR-548ab hsa-miR-548ad-5p hsa-miR-548ae-3p hsa-miR-548ae-5p hsa-miR-548ah-3p hsa-miR-548aj-3p hsa-miR-548ak
hsa-miR-548am-3p hsa-miR-548am-5p hsa-miR-548ap-5p hsa-miR-548aq-3p hsa-miR-548aq-5p hsa-miR-548ar-3p hsa-miR-548ar-5p hsa-miR-548as-5p hsa-miR-548au-5p hsa-miR-548av-5p hsa-miR-548ay-5p hsa-miR-548az-3p hsa-miR-548b-5p hsa-miR-548bb-5p hsa-miR-548c-3p hsa-miR-548c-5p hsa-miR-548d-5p hsa-miR-548e-3p hsa-miR-548f-3p hsa-miR-548h-5p hsa-miR-548i hsa-miR-548j-3p hsa-miR-548j-5p hsa-miR-548k hsa-miR-548l
hsa-miR-548n hsa-miR-548o-5p hsa-miR-548w hsa-miR-548x-3p hsa-miR-548y hsa-miR-552-3p hsa-miR-5571-3p hsa-miR-5572 hsa-miR-558 hsa-miR-5580-3p hsa-miR-5582-3p hsa-miR-559 hsa-miR-5590-3p hsa-miR-562 hsa-miR-5687 hsa-miR-5692a hsa-miR-5693 hsa-miR-5697 hsa-miR-5698 hsa-miR-5699-5p hsa-miR-570-3p hsa-miR-573 hsa-miR-574-5p hsa-miR-576-3p hsa-miR-576-5p
hsa-miR-590-3p hsa-miR-603 hsa-miR-605-5p hsa-miR-607 hsa-miR-6071 hsa-miR-6077 hsa-miR-608 hsa-miR-6080 hsa-miR-6086 hsa-miR-6089 hsa-miR-6127 hsa-miR-6129 hsa-miR-6130 hsa-miR-6133 hsa-miR-616-5p hsa-miR-619-5p hsa-miR-623 hsa-miR-624-3p hsa-miR-629-3p hsa-miR-640 hsa-miR-642a-5p hsa-miR-646 hsa-miR-6499-3p hsa-miR-650 hsa-miR-6500-5p
hsa-miR-6501-3p hsa-miR-6504-3p hsa-miR-6505-5p hsa-miR-6506-5p hsa-miR-6507-3p hsa-miR-6511a-5p hsa-miR-6512-3p hsa-miR-6513-3p hsa-miR-6513-5p hsa-miR-6514-3p hsa-miR-6516-3p hsa-miR-6516-5p hsa-miR-654-5p hsa-miR-659-3p hsa-miR-659-5p hsa-miR-660-5p hsa-miR-661 hsa-miR-664a-3p hsa-miR-665 hsa-miR-671-3p hsa-miR-6715a-3p hsa-miR-6715b-3p hsa-miR-6719-3p hsa-miR-6720-5p hsa-miR-6727-3p
hsa-miR-6729-5p hsa-miR-6730-3p hsa-miR-6734-5p hsa-miR-6737-5p hsa-miR-6738-3p hsa-miR-6738-5p hsa-miR-6740-3p hsa-miR-6740-5p hsa-miR-6742-3p hsa-miR-6744-3p hsa-miR-6747-3p hsa-miR-6747-5p hsa-miR-6749-3p hsa-miR-6750-3p hsa-miR-6754-3p hsa-miR-6754-5p hsa-miR-6757-3p hsa-miR-6764-5p hsa-miR-6765-3p hsa-miR-6765-5p hsa-miR-6768-5p hsa-miR-6769a-5p hsa-miR-6769b-3p hsa-miR-6769b-5p hsa-miR-6770-5p
hsa-miR-6776-5p hsa-miR-6778-3p hsa-miR-6779-5p hsa-miR-6780a-5p hsa-miR-6780b-3p hsa-miR-6781-3p hsa-miR-6785-5p hsa-miR-6787-3p hsa-miR-6788-3p hsa-miR-6788-5p hsa-miR-6790-3p hsa-miR-6791-3p hsa-miR-6791-5p hsa-miR-6792-5p hsa-miR-6793-3p hsa-miR-6794-5p hsa-miR-6797-5p hsa-miR-6799-3p hsa-miR-6799-5p hsa-miR-6807-5p hsa-miR-6808-5p hsa-miR-6811-3p hsa-miR-6812-5p hsa-miR-6813-3p hsa-miR-6814-5p
hsa-miR-6817-3p hsa-miR-6819-5p hsa-miR-6821-3p hsa-miR-6821-5p hsa-miR-6825-5p hsa-miR-6828-3p hsa-miR-6829-3p hsa-miR-6831-5p hsa-miR-6832-3p hsa-miR-6833-3p hsa-miR-6834-5p hsa-miR-6837-3p hsa-miR-6838-5p hsa-miR-6840-3p hsa-miR-6845-3p hsa-miR-6847-3p hsa-miR-6847-5p hsa-miR-6849-3p hsa-miR-6849-5p hsa-miR-6852-5p hsa-miR-6855-5p hsa-miR-6866-3p hsa-miR-6866-5p hsa-miR-6867-3p hsa-miR-6867-5p
hsa-miR-6870-5p hsa-miR-6873-3p hsa-miR-6874-5p hsa-miR-6878-3p hsa-miR-6883-5p hsa-miR-6884-3p hsa-miR-6884-5p hsa-miR-6888-5p hsa-miR-6890-5p hsa-miR-6892-3p hsa-miR-6893-5p hsa-miR-7106-5p hsa-miR-7110-3p hsa-miR-7111-5p hsa-miR-7113-3p hsa-miR-7150 hsa-miR-7151-3p hsa-miR-7151-5p hsa-miR-7154-3p hsa-miR-7155-3p hsa-miR-7157-5p hsa-miR-7160-5p hsa-miR-744-5p hsa-miR-764 hsa-miR-765
hsa-miR-766-3p hsa-miR-766-5p hsa-miR-7703 hsa-miR-7856-5p hsa-miR-7975 hsa-miR-7976 hsa-miR-7977 hsa-miR-8054 hsa-miR-8055 hsa-miR-8059 hsa-miR-8062 hsa-miR-8064 hsa-miR-8066 hsa-miR-8068 hsa-miR-8077 hsa-miR-8079 hsa-miR-8086 hsa-miR-8087 hsa-miR-8485 hsa-miR-873-5p hsa-miR-874-3p hsa-miR-874-5p hsa-miR-875-3p hsa-miR-877-3p hsa-miR-887-5p
hsa-miR-888-3p hsa-miR-888-5p hsa-miR-891a-3p hsa-miR-892a hsa-miR-922 hsa-miR-92a-2-5p hsa-miR-92a-3p hsa-miR-92b-3p hsa-miR-93-3p hsa-miR-93-5p hsa-miR-933 hsa-miR-939-3p hsa-miR-940 hsa-miR-942-5p hsa-miR-943 hsa-miR-95-5p

microRNA set: ciliary tip (GO:0097542)
